microRNA set: Gonad
Species: Mus musculus
Database: miEAA, TransmiR Tissues precursor

microRNAs (697):
mmu-mir-6769b, mmu-mir-320, mmu-mir-12191, mmu-mir-7087, mmu-mir-132, mmu-mir-7231, mmu-mir-455, mmu-mir-1954, mmu-mir-7235, mmu-mir-6952, mmu-mir-5116, mmu-mir-375, mmu-mir-1947, mmu-mir-26a-1, mmu-mir-693, mmu-mir-6372, mmu-mir-8102, mmu-mir-3070-2, mmu-mir-6933, mmu-mir-3077, mmu-mir-7035, mmu-mir-6945, mmu-mir-7055, mmu-mir-692-3, mmu-mir-6960,
mmu-mir-3065, mmu-mir-598, mmu-mir-6376, mmu-mir-6361, mmu-mir-1192, mmu-mir-7653, mmu-mir-1843b, mmu-mir-381, mmu-mir-34b, mmu-mir-7243, mmu-mir-7647, mmu-mir-3073b, mmu-mir-3086, mmu-mir-7089, mmu-mir-3475, mmu-mir-12185, mmu-mir-12187, mmu-mir-7028, mmu-mir-1904, mmu-mir-5046, mmu-mir-767, mmu-mir-15b, mmu-mir-181a-2, mmu-mir-7079, mmu-mir-6995,
mmu-mir-6950, mmu-mir-300, mmu-mir-142a, mmu-mir-7065, mmu-mir-544, mmu-mir-7215, mmu-mir-7067, mmu-mir-6391, mmu-mir-106b, mmu-mir-7048, mmu-mir-5624, mmu-mir-1291, mmu-mir-6984, mmu-mir-6516, mmu-mir-8119, mmu-mir-1936, mmu-mir-6923, mmu-mir-7084, mmu-mir-6957, mmu-mir-1892, mmu-mir-6925, mmu-mir-6970, mmu-mir-1912, mmu-mir-7657, mmu-mir-218-2,
mmu-mir-7081, mmu-mir-21a, mmu-mir-1934, mmu-mir-6913, mmu-mir-3112, mmu-mir-340, mmu-mir-6352, mmu-mir-6937, mmu-mir-6966, mmu-mir-6353, mmu-mir-3474, mmu-mir-7665, mmu-mir-5618, mmu-mir-5127, mmu-mir-7056, mmu-mir-3069, mmu-mir-7242, mmu-mir-3473d, mmu-mir-1945, mmu-mir-21b, mmu-mir-345, mmu-mir-500, mmu-mir-3082, mmu-mir-7683, mmu-let-7f-1,
mmu-mir-30c-1, mmu-mir-25, mmu-mir-7a-1, mmu-mir-12202, mmu-mir-193a, mmu-mir-6941, mmu-mir-7012, mmu-mir-6926, mmu-mir-8090, mmu-mir-7658, mmu-mir-6978, mmu-mir-1956, mmu-mir-423, mmu-mir-709, mmu-mir-7078, mmu-mir-3072, mmu-mir-5627, mmu-mir-7659, mmu-mir-7073, mmu-mir-592, mmu-mir-501, mmu-mir-5100, mmu-mir-19a, mmu-mir-698, mmu-mir-203b,
mmu-mir-5621, mmu-mir-687, mmu-mir-3965, mmu-mir-7037, mmu-mir-6930, mmu-mir-6413, mmu-mir-330, mmu-mir-195a, mmu-mir-1950, mmu-mir-7038, mmu-mir-3544, mmu-mir-142b, mmu-mir-7230, mmu-mir-678, mmu-mir-1264, mmu-mir-12206, mmu-mir-760, mmu-mir-6911, mmu-mir-6964, mmu-mir-219a-2, mmu-mir-7019, mmu-mir-877, mmu-mir-466f-4, mmu-mir-290b, mmu-mir-7044,
mmu-mir-3093, mmu-mir-6982, mmu-mir-7024, mmu-mir-2861, mmu-mir-7674, mmu-mir-1897, mmu-mir-335, mmu-mir-873b, mmu-mir-7219, mmu-mir-103-1, mmu-mir-34a, mmu-mir-10b, mmu-mir-376a, mmu-mir-6338, mmu-mir-9769, mmu-mir-7006, mmu-mir-361, mmu-mir-6976, mmu-mir-3058, mmu-mir-466i, mmu-mir-376b, mmu-mir-12182, mmu-mir-194-2, mmu-mir-12180, mmu-mir-7b,
mmu-mir-124-2, mmu-mir-504, mmu-mir-6908, mmu-mir-9-1, mmu-mir-568, mmu-mir-6967-2, mmu-mir-6371, mmu-mir-101b, mmu-mir-6417, mmu-mir-7116, mmu-mir-3569, mmu-mir-433, mmu-mir-6986, mmu-mir-2137, mmu-mir-8107, mmu-mir-6927, mmu-mir-664, mmu-mir-3473a, mmu-mir-6922, mmu-mir-18a, mmu-mir-5132, mmu-mir-718, mmu-mir-7677, mmu-mir-3960, mmu-mir-1982,
mmu-mir-7009, mmu-mir-7663, mmu-mir-8106, mmu-mir-339, mmu-mir-8098, mmu-mir-8120, mmu-mir-128-2, mmu-mir-1948, mmu-mir-1199, mmu-mir-1839, mmu-mir-7040, mmu-mir-5114, mmu-mir-8103, mmu-mir-770, mmu-mir-6364, mmu-mir-30d, mmu-mir-7676-2, mmu-mir-449c, mmu-mir-6942, mmu-mir-7651, mmu-mir-1668, mmu-mir-1306, mmu-mir-1967, mmu-mir-1961, mmu-mir-3089,
mmu-mir-7675, mmu-mir-673, mmu-mir-322, mmu-mir-7660, mmu-mir-615, mmu-mir-6337, mmu-mir-3113, mmu-mir-8094, mmu-mir-9-3, mmu-mir-686, mmu-mir-8099-1, mmu-mir-690, mmu-mir-6944, mmu-mir-6405, mmu-mir-7093, mmu-mir-6953, mmu-mir-7053, mmu-mir-7051, mmu-mir-1190, mmu-mir-684-1, mmu-mir-22, mmu-mir-1970b, mmu-mir-688, mmu-mir-7017, mmu-mir-6369,
mmu-mir-1951, mmu-mir-325, mmu-mir-7008, mmu-mir-5125, mmu-mir-12194, mmu-mir-695, mmu-mir-210, mmu-mir-5135, mmu-mir-3068, mmu-mir-146b, mmu-mir-3087, mmu-mir-3092, mmu-mir-7686, mmu-mir-6975, mmu-mir-6399, mmu-mir-129-2, mmu-mir-3102, mmu-mir-350, mmu-mir-3060, mmu-mir-1843a, mmu-mir-1962, mmu-mir-486a, mmu-mir-12188, mmu-mir-7227, mmu-mir-139,
mmu-mir-1929, mmu-mir-7062, mmu-mir-1895, mmu-mir-1930, mmu-mir-3074-1, mmu-mir-6402, mmu-mir-3091, mmu-mir-3572, mmu-mir-7085, mmu-mir-6236, mmu-mir-5134, mmu-mir-7022, mmu-mir-6963, mmu-mir-5101, mmu-mir-8109, mmu-mir-6403, mmu-mir-6947, mmu-mir-694, mmu-mir-691, mmu-mir-6920, mmu-mir-8115, mmu-mir-497b, mmu-mir-219a-1, mmu-mir-3066, mmu-mir-3062,
mmu-mir-486b, mmu-mir-7059, mmu-mir-12186, mmu-mir-204, mmu-mir-7020, mmu-mir-503, mmu-mir-6940, mmu-mir-7668, mmu-mir-27b, mmu-mir-23a, mmu-mir-326, mmu-mir-873a, mmu-mir-1958, mmu-mir-5619, mmu-mir-140, mmu-mir-5615-1, mmu-mir-6968, mmu-mir-3071, mmu-mir-1894, mmu-mir-7068, mmu-mir-6973a, mmu-mir-3084-2, mmu-mir-719, mmu-mir-12199, mmu-mir-188,
mmu-mir-7652, mmu-mir-93, mmu-mir-6939, mmu-mir-7688, mmu-mir-876, mmu-mir-7046, mmu-mir-1927, mmu-mir-6538, mmu-mir-5121, mmu-mir-6901, mmu-mir-12196, mmu-mir-6368, mmu-mir-676, mmu-mir-143, mmu-mir-6961, mmu-mir-6910, mmu-mir-207, mmu-mir-6238, mmu-mir-7036a, mmu-mir-6244, mmu-mir-425, mmu-mir-6991, mmu-mir-200a, mmu-mir-12201, mmu-mir-5709,
mmu-mir-141, mmu-mir-27a, mmu-mir-182, mmu-mir-7027, mmu-mir-34c, mmu-mir-7016, mmu-mir-28a, mmu-mir-16-1, mmu-let-7k, mmu-mir-6985, mmu-mir-6959, mmu-mir-6997, mmu-mir-92a-1, mmu-mir-7214, mmu-mir-6967-1, mmu-mir-6539, mmu-mir-7015, mmu-mir-5131, mmu-mir-181d, mmu-mir-5133, mmu-mir-6906, mmu-mir-327, mmu-mir-7045, mmu-mir-6929, mmu-mir-6965,
mmu-mir-16-2, mmu-mir-7578, mmu-mir-7000, mmu-mir-702, mmu-mir-6919, mmu-mir-6419, mmu-mir-30e, mmu-mir-6921, mmu-mir-6932, mmu-mir-1902, mmu-mir-343, mmu-mir-692-1, mmu-mir-5104, mmu-mir-203, mmu-mir-429, mmu-mir-6386, mmu-mir-3079, mmu-mir-672, mmu-mir-202, mmu-mir-7041, mmu-mir-7671, mmu-mir-667, mmu-mir-7014, mmu-mir-3098, mmu-mir-882,
mmu-mir-484, mmu-mir-6414, mmu-mir-7091, mmu-mir-3971, mmu-mir-7667, mmu-mir-6956, mmu-mir-1893, mmu-mir-6990, mmu-mir-674, mmu-mir-92b, mmu-mir-7650, mmu-let-7a-1, mmu-mir-7240, mmu-mir-1271, mmu-mir-1933, mmu-mir-7119, mmu-mir-23b, mmu-mir-1964, mmu-mir-5103, mmu-mir-6955, mmu-mir-7033, mmu-mir-704, mmu-mir-5710, mmu-mir-6546, mmu-mir-5617,
mmu-mir-7654, mmu-mir-15a, mmu-mir-98, mmu-mir-6340, mmu-mir-125b-2, mmu-mir-7088, mmu-mir-6983, mmu-mir-147, mmu-mir-8108, mmu-mir-145a, mmu-mir-2136, mmu-mir-7655, mmu-mir-6904, mmu-mir-200b, mmu-mir-3070-1, mmu-mir-1898, mmu-mir-6979, mmu-mir-17, mmu-mir-1963, mmu-mir-6934, mmu-mir-342, mmu-mir-8097, mmu-mir-6897, mmu-let-7f-2, mmu-mir-6935,
mmu-mir-8095, mmu-mir-7047, mmu-mir-6954, mmu-mir-362, mmu-mir-7234, mmu-let-7c-2, mmu-mir-7656, mmu-mir-706, mmu-mir-12200, mmu-mir-6948, mmu-mir-7237, mmu-mir-497a, mmu-mir-7049, mmu-mir-7077, mmu-mir-107, mmu-let-7i, mmu-mir-8092, mmu-mir-137, mmu-mir-7036b, mmu-mir-7004, mmu-mir-96, mmu-mir-5122, mmu-mir-6903, mmu-mir-7063, mmu-mir-499,
mmu-mir-681, mmu-mir-6898, mmu-mir-5123, mmu-mir-301b, mmu-mir-3618, mmu-mir-1298, mmu-mir-6393, mmu-mir-218-1, mmu-mir-1970c, mmu-mir-183, mmu-mir-5136, mmu-mir-1971, mmu-mir-8116, mmu-mir-6900, mmu-mir-6938, mmu-mir-7648, mmu-mir-6407, mmu-mir-6409, mmu-mir-5622, mmu-mir-1981, mmu-mir-6998, mmu-mir-7223, mmu-mir-105, mmu-mir-1907, mmu-mir-7075,
mmu-mir-3074-2, mmu-mir-7034, mmu-mir-449b, mmu-mir-6418, mmu-mir-7069, mmu-mir-1928, mmu-mir-1198, mmu-mir-1931, mmu-mir-7032, mmu-mir-7071, mmu-mir-7669, mmu-mir-6999, mmu-mir-5129, mmu-let-7g, mmu-mir-763, mmu-mir-701, mmu-mir-6367, mmu-mir-3473c, mmu-mir-7031, mmu-mir-191, mmu-mir-8093, mmu-mir-874, mmu-mir-7212, mmu-mir-187, mmu-mir-7666,
mmu-mir-6918, mmu-mir-181c, mmu-let-7a-2, mmu-mir-208b, mmu-mir-1946b, mmu-mir-5112, mmu-mir-582, mmu-mir-6928, mmu-mir-1938, mmu-mir-8114, mmu-mir-7083, mmu-mir-5098, mmu-mir-101c, mmu-mir-33, mmu-mir-196a-1, mmu-mir-532, mmu-mir-7057, mmu-mir-6387, mmu-mir-130a, mmu-mir-376c, mmu-mir-128-1, mmu-mir-7010, mmu-mir-125b-1, mmu-mir-5623, mmu-mir-12193,
mmu-mir-539, mmu-mir-3535, mmu-mir-1966, mmu-mir-29b-1, mmu-mir-7226, mmu-mir-3084-1, mmu-mir-7052, mmu-mir-5113, mmu-mir-3103, mmu-mir-491, mmu-mir-8112, mmu-mir-3473g, mmu-mir-12192, mmu-mir-761, mmu-mir-1960, mmu-mir-3473e, mmu-mir-151, mmu-mir-5104b, mmu-mir-24-2, mmu-mir-6988, mmu-mir-6241, mmu-mir-6359, mmu-mir-762, mmu-mir-6951, mmu-mir-7216,
mmu-mir-7672, mmu-mir-3101, mmu-mir-1901, mmu-mir-3104, mmu-mir-6915, mmu-mir-6917, mmu-mir-3064, mmu-mir-7064, mmu-mir-6996, mmu-mir-721, mmu-mir-6958, mmu-mir-5625, mmu-mir-6924, mmu-mir-7042, mmu-mir-7001, mmu-mir-6977, mmu-mir-653, mmu-mir-6905, mmu-mir-7092, mmu-mir-3067, mmu-mir-467h, mmu-mir-7039, mmu-mir-12190, mmu-mir-29a, mmu-mir-129-1,
mmu-mir-126a, mmu-mir-700, mmu-mir-6345, mmu-mir-7023, mmu-mir-7026, mmu-mir-185, mmu-mir-122b, mmu-mir-130c, mmu-mir-5620, mmu-mir-7117, mmu-mir-7220, mmu-mir-7670, mmu-mir-192, mmu-mir-3095, mmu-mir-3099, mmu-mir-6537, mmu-mir-6385, mmu-mir-9b-1, mmu-mir-489, mmu-mir-351, mmu-mir-26b, mmu-mir-200c, mmu-mir-7090, mmu-mir-103-2, mmu-mir-20a,
mmu-mir-101a, mmu-mir-6994, mmu-mir-6395, mmu-mir-8105, mmu-mir-3471-1, mmu-mir-6946, mmu-mir-7082, mmu-mir-100, mmu-mir-5120, mmu-mir-6541, mmu-mir-7682, mmu-mir-124b, mmu-mir-707, mmu-mir-7021, mmu-mir-6993, mmu-mir-196b, mmu-mir-3073a, mmu-mir-3097, mmu-mir-12197, mmu-mir-7002, mmu-mir-292b, mmu-mir-3063, mmu-mir-6981, mmu-mir-7029, mmu-mir-872,
mmu-mir-697, mmu-mir-546, mmu-mir-181b-2, mmu-mir-6943, mmu-mir-378b, mmu-mir-6912, mmu-mir-3968, mmu-mir-186, mmu-mir-190b, mmu-mir-7115, mmu-mir-7687, mmu-mir-130b, mmu-mir-7025, mmu-mir-19b-1, mmu-mir-6400, mmu-mir-7646, mmu-mir-6902, mmu-mir-431, mmu-mir-654, mmu-mir-449a, mmu-let-7b, mmu-mir-6914, mmu-mir-935, mmu-mir-6907, mmu-mir-212,
mmu-mir-6992, mmu-mir-1942, mmu-mir-487b, mmu-mir-148b, mmu-mir-677, mmu-mir-24-1, mmu-mir-219c, mmu-mir-12178, mmu-mir-12181, mmu-mir-6971, mmu-mir-301a, mmu-mir-7013, mmu-mir-542, mmu-mir-3105, mmu-mir-505, mmu-mir-7213, mmu-mir-6715, mmu-mir-7005, mmu-mir-1906-1, mmu-mir-331, mmu-mir-12184, mmu-mir-3094
